GO term: positive regulation of circadian sleep/wake cycle, REM sleep
Species: Homo sapiens
Database: Gene Ontology annotations
Description: Any process that activates or increases the duration or quality of rapid eye movement (REM) sleep.
Identifier: GO:0046005
Synonyms: positive regulation of REM sleep; up regulation of circadian sleep/wake cycle, REM sleep; up-regulation of circadian sleep/wake cycle, REM sleep; upregulation of circadian sleep/wake cycle, REM sleep
Parent terms: is a regulation of circadian sleep/wake cycle, REM sleep; is a positive regulation of circadian sleep/wake cycle, sleep
Regulates: positively regulates circadian sleep/wake cycle, REM sleep
Aspect: biological process
Evidence codes: IMP mutant phenotype; NAS non-traceable author statement

Genes annotated directly (1):
- GHRH (growth hormone releasing hormone): involved in, NAS PMID:18329818

Shown not to apply (1):
- GHRH : involved in, IMP PMID:15538933
